OPHN1
Homo sapiens, miEAA, NPInter mature

microRNAs (3):
- hsa-miR-1225-3p
- hsa-miR-224-3p
- hsa-miR-377-3p
